Organism: Saccharomyces cerevisiae
Source: YeastEnrichr library GO Biological Process 2018
Set type: genes annotated to a Gene Ontology biological process

Genes (29):
- ACP1 (acyl carrier protein)
- ARV1 (sterol homeostasis protein ARV1)
- CDC1 (putative lipid phosphatase CDC1)
- CSG2 (mannosylinositol phosphorylceramide synthase regulatory subunit)
- CSH1 (mannosylinositol phosphorylceramide synthase catalytic subunit CSH1)
- CWH43 (Cwh43p)
- DPM1 (dolichyl-phosphate beta-D-mannosyltransferase)
- ERI1 (Eri1p)
- GPI1 (phosphatidylinositol N-acetylglucosaminyltransferase)
- GPI10 (putative glycosylphosphatidylinositol-alpha 1,2 mannosyltransferase)
- GPI11 (mannose-ethanolamine phosphotransferase GPI11)
- GPI12 (N-acetylglucosaminylphosphatidylinositol deacetylase)
- GPI13 (mannose-ethanolamine phosphotransferase GPI13)
- GPI14 (glycosylphosphatidylinositol-alpha 1,4 mannosyltransferase I)
- GPI15 (phosphatidylinositol N-acetylglucosaminyltransferase GPI15)
- GPI18 (GPI-anchor transamidase GPI18)
- GPI19 (phosphatidylinositol N-acetylglucosaminyltransferase GPI19)
- GPI2 (phosphatidylinositol N-acetylglucosaminyltransferase)
- GUP1 (O-acyltransferase)
- GWT1 (glucosaminyl-phosphotidylinositol O-acyltransferase)
- LAS21 (mannose-ethanolamine phosphotransferase LAS21)
- MCD4 (mannose-ethanolamine phosphotransferase MCD4)
- PBN1 (Pbn1p)
- PER1 (Per1p)
- PGA1 (Pga1p)
- SMP3 (glycosylphosphatidylinositol-alpha 1,2 mannosyltransferase)
- SPT14 (phosphatidylinositol N-acetylglucosaminyltransferase SPT14)
- SUR1 (mannosylinositol phosphorylceramide synthase catalytic subunit SUR1)
- TED1 (Ted1p)

Gene list: glycolipid biosynthetic process (GO:0009247)
